Organism: Homo sapiens
Source: KEA3, The Kinase Library library
Content: substrates predicted from peptide-array kinase motifs

Predicted substrates (736):
MSN, NCK1, MIS18BP1, NOP56, FOXJ2, LIG3, VEZT, SSTR2, CDK12, SMG1, AKAP12, GAS7, ZEB2, BRD7, MTDH, HMX3, LRCH4, PTK2, RNF34, HNRNPH2, BRCA2, CCDC82, FTSJ3, PPM1G, NEK2,
NCAPH2, SF3B2, FANCA, ASAP3, GSK3A, PEAK1, HIRA, KIF11, ZC3H13, RRP1B, ARFIP1, DYNC2I1, COX17, MYH13, UNC13D, RELT, KDF1, QKI, MCM2, HYCC2, ILF3, DENR, RSRC2, PACS1, RBM17,
RNF20, PHF14, MYH4, TTF2, EIF4G1, VCP, TBC1D4, USP36, PPIP5K2, SRC, RBM19, NSD2, RNF214, TAOK2, BOD1L1, NASP, BCL2L13, GIGYF1, BLM, EHBP1, FANCM, DMTN, YY1, THUMPD3, GRWD1,
ACTR6, AOC1, HIVEP1, THOC5, MYH1, ARMCX3, NUMA1, BECN1, PHF3, GTF2B, CCT8, KALRN, MDC1, METTL16, ARHGAP21, BRAP, FNBP4, LYST, FAM174B, PPFIA1, MTUS1, PPP1R1B, TUBA3C, CSNK1G1, RCSD1,
DHX15, PLCG1, MYO18A, SAP18, HNRNPL, GTF2I, ADAMTS19, DDX46, UBR7, NAV1, PNMA2, LMTK2, CEP57, RRP1, NUDT5, TBC1D31, MRPS27, DYNC1LI2, MTFR2, CBX3, SETD2, MLLT1, WNK1, ZNF511, RASGRP2,
TP53, ZBTB1, NOL12, SNN, ACACB, CENPK, NECTIN2, LIMA1, BLTP1, DOCK10, PDE4DIP, CARMIL1, GTF3C6, OSBPL8, MCM4, DTWD1, GOPC, LUZP1, PLEKHM1, AVPR1A, PCNT, EHMT1, NCAPG, ZNF439, PLEKHF2,
KIF1C, WWC2, SLITRK4, GFI1, UBR5, BDP1, SLC12A4, E2F7, FKBP15, LCP2, PRP4K, MFF, MLPH, IKZF2, SLC2A13, SLC39A10, PJA2, NCOA5, BRD2, TRMO, GRIP1, JAM3, ARHGDIA, UIMC1, TCEAL2,
EPB41L4A, PPP1R12C, STK3, FAN1, RCN1, COPS3, SAP30L, SAMD4A, MTMR3, SLC9A5, TUBA1A, VPS35L, SGTA, GRB2, SLC38A12, POP1, ZFC3H1, ENAH, RBM8A, MAP7, LEMD3, MYH14, MAGED4, ERCC6L, TNS4,
CLGN, ZNF69, RRAS2, RPRD2, KDM2A, HNRNPA3, C2CD5, CC2D2B, GYPC, FAM133B, SEC62, SCAF1, MAP4K3, IRS2, LPP, PALM2AKAP2, HP1BP3, EIF4H, MYH7, PPIG, TBX3, ATRX, FNIP1, GPR68, PLPP1,
PRKDC, RING1, GMIP, ZC3H14, WAPL, TSC1, ABCF1, SERF2, ZFAND6, MAGEA4, PAICS, ARHGEF26, AHNAK, SPTAN1, YBX3, GNA15, WBP11, CDC34, SNIP1, NBEAL1, MUC5AC, TGFBR1, PLIN2, MYO5B, RCOR1,
DMWD, ZHX3, FAM161A, ADD1, HSP90AA1, IRAG2, GJA1, PNN, SDC1, ARID4B, DIP2B, PUM3, BMS1, MISP3, HPS5, KHSRP, ATXN2, DYNC1H1, INPPL1, RNMT, LLGL2, PDXDC1, CLPX, CCDC86, U2SURP,
C2CD2, ACBD3, CTNNA1, FOXK1, TPR, NRCAM, ARHGEF11, MAGED4B, PPP6R2, RPL26L1, DDX10, RETREG2, SUPT16H, YIPF5, TMEM51, IWS1, EGFR, GBF1, PPFIBP1, THOC2, NCBP3, ERCC6, GCSAML, UTP25, CAMSAP1,
JUNB, SYAP1, DGKH, CECR2, TET2, CENPF, MAP4, TWF2, MAGED2, UBE2R2, SNCG, PRR12, RNF169, DHX8, ASAP1, FLNB, DYNC1LI1, NCOR2, MYH9, NFIC, ODF2, CLSPN, SCG3, FNDC3B, FIP1L1,
EML4, FAM117A, MAGEA11, SNCB, SPARCL1, TTC7B, NES, RPS21, SREK1, ZEB1, PELP1, EEA1, ANKRD2, NUFIP2, CAMSAP2, SMC3, CASC3, PDS5B, TMEM115, NEK3, PIEZO1, SPINDOC, NUP98, NPAS1, SPEN,
RBAK, PLPP7, KIDINS220, MORF4L2, SHANK3, NSFL1C, RELCH, BIN2, PARP1, EIF4B, CEP170, CENPC, RB1CC1, TAOK3, VPS72, SRRM2, RAI14, TPD52L2, PRDM4, SART1, ZNF217, PGRMC1, PPP4R3B, MAP7D1, HNRNPC,
BABAM1, SPN, RAB11FIP1, OAS3, ATP7A, WWTR1, ESYT2, CHAF1A, SRRT, SKP2, PAK2, FUNDC1, MCM3, CBX8, ZYX, OSBPL9, TAX1BP1, ATP2A2, PSIP1, LASP1, USP47, XRCC5, SMARCAD1, SMTN, TRIM28,
CCAR1, IST1, ZCCHC17, PTPN12, TBC1D5, MYH6, CADM1, SMARCA2, CCT3, TUBA3E, CHGB, CTPS2, USP16, TPCN1, ARFGEF2, TRIP12, DOT1L, VIM, SUSD5, STK4, UPF3B, CENPA, NFKBIA, SFSWAP, SRP19,
POLE3, RBM20, MAP1B, RIOK1, CCNB2, CDC25C, FRYL, SDC4, DNAJC1, NMNAT1, CTDP1, SGO1, GTF3C1, SST, ADSL, FYN, PTGES3, EXOSC7, ICE1, RCCD1, HMG20A, INCENP, LSG1, TCEAL5, EIF5B,
ANXA1, TGM1, EIF3D, TUBA1C, ZBTB21, RBMX, ZRANB2, ZBTB7A, TACC1, SPP1, SOX10, SLC9A7, PLEKHF1, MBLAC1, TPPP, FYB1, TMX4, AQP9, PTGDR2, ACTL6A, AKT1, SMC4, RNF4, ARHGEF40, UTP3,
BAD, ARHGEF2, SMARCC1, TNFRSF4, LAS1L, RBM25, TRIO, NOM1, MADD, CLCC1, STUB1, BCLAF1, TCOF1, ATR, ZNF316, TDRKH, HSPA1A, KIF4A, VHL, GTF2E2, TRMT10A, ZDHHC13, CEP170B, GOLGA2, MARK2,
USP34, BASP1, MCF2L, LMBRD2, DTD1, DDX50, JMJD1C, CEP162, POP5, ZDHHC5, KCNQ1, UFD1, DGKD, TOR1AIP1, ENTR1, HAX1, RSF1, BCCIP, DHX16, TUBA3D, MIDEAS, KNOP1, PTDSS1, MCM7, HDGF,
LEO1, PRDM16, SMARCC2, KMT2A, BRWD1, HNRNPUL1, ZFP62, SGIP1, HRC, RPP25, CCNH, GEMIN5, PPHLN1, KCNMB4, ZNF511-PRAP1, RASSF1, FBRSL1, APIP, CRCP, KIF20A, KIF2C, MTX3, SFPQ, TIPRL, RIF1,
PBRM1, EP400, DVL3, SQSTM1, MYOF, AKAP7, ARFGAP1, STRIP1, ZNF532, CXXC1, ATAD2, MORC2, AHCTF1, NOP58, PPM1H, FEN1, PEBP1, BNIP3L, ARK2N, CLPTM1, HNRNPD, NARS1, MLF2, ADCY9, BCORL1,
PRLR, ACIN1, TTN, FOXO3, RPL26, MKI67, HSPA1B, HNRNPLL, PPIL4, SRSF2, RAB11FIP5, SUDS3, MORC3, SUN2, DIAPH1, SLC12A2, TJP2, HDGFL2, RETREG3, PEX1, PRKAR1B, XIRP2, NUPR1, PFKFB2, GPR183,
TMPO, PITX1, MYH7B, PAM, MYBBP1A, FLNC, PCNP, NAB2, NUCLEOLIN, FNBP1, TRIM44, ACTBL2, GPBP1, USP15, EP300, FAM169A, RREB1, THRAP3, NPIPB9, ZNF263, FXR2, TANK, VASP, MPHOSPH10, MIA3,
PPP1R12A, LSR, ELL, ARHGAP11A, ZNF608, EIF2B4, RBM10, MAP1A, NECTIN3, GTF3C5, CEP164, AGO1, SATB2, STX4, SEC23IP, CASKIN2, PRR15L, LRRFIP1, MYO9B, UBE2O, EDNRA, KIF21A, ESF1, HSP90AB1, STXBP4,
WDR55, RRP15, MFSD2B, MEF2D, IFI16, SDC2, ORC2, RPL4, SMC1A, HIRIP3, MYH3, MATR3, PPP1R18, ADGRG1, TEX2, TOP2B, HTATSF1, TFPT, TXLNA, OGFR, PCDH7, RSRC1, HDAC5, AGGF1, BRD3,
PPL, DOCK11, ZRSR2, SEMA4D, HNRNPK, TJP1, RIN1, VTI1A, SLC12A7, CDC27, MYH2, ANK2, TP53BP1, RCN2, ILF2, ERICH4, SAMD4B, SENP5, SLTM, TUBA1B, SMIM1, CWC15, ERRFI1, CHGA, SAP30BP,
CNOT12, MEIS2, FAM13A, MAP3K20, STXBP5L, CABIN1, GPATCH8, PPP6R3, PKD2, CRTC2, RAB27B, CARD11, YES1, MSANTD4, TMPRSS13, IRS4, DNMT3A, UNK, LRATD2, DYSF, LARP4, SRSF4, MYH8, SMARCA5, CCDC43,
SUPT5H, MYH11, TRIM29, ATXN10, SSRP1, PRPF40A, PHF10, HNRNPUL2, TMEM201, FN1, DEF6

Kinase: COT (mitogen-activated protein kinase kinase kinase 8)
